Organism: Saccharomyces cerevisiae S288C
Source: Saccharomyces Genome Database phenotype annotations

Genes whose perturbation gives this phenotype (53):
- NCP1 (NADPH--hemoprotein reductase): null, heterozygous diploid, systematic mutation set PMID:24360837
- DAP1 (Dap1p): null, homozygous diploid, systematic mutation set PMID:24360837
- ERG11 (sterol 14-demethylase): null, heterozygous diploid, systematic mutation set PMID:24360837
- CNB1 (calcineurin regulatory subunit B): null, homozygous diploid, systematic mutation set PMID:24360837
- EXO70 (GTP-Rho binding exocyst subunit EXO70): null, heterozygous diploid, systematic mutation set PMID:24360837
- PDR16 (phosphatidylinositol transporter): null, heterozygous diploid, systematic mutation set PMID:24360837
- YOR333C: null, heterozygous diploid, systematic mutation set PMID:24360837
- SEC6 (SNARE-binding exocyst subunit SEC6): null, heterozygous diploid, systematic mutation set PMID:24360837
- YJL086C: null, heterozygous diploid, systematic mutation set PMID:24360837
- TVP18 (Tvp18p): null, heterozygous diploid, systematic mutation set PMID:24360837; null, homozygous diploid, systematic mutation set PMID:24360837
- TDA10 (putative ATP-dependent kinase): null, heterozygous diploid, systematic mutation set PMID:24360837
- TRS33 (Trs33p): null, homozygous diploid, systematic mutation set PMID:24360837
- YOR131C (putative haloacid dehalogenase-like hydrolase): null, heterozygous diploid, systematic mutation set PMID:24360837
- YOR366W: null, heterozygous diploid, systematic mutation set PMID:24360837
- NRP1 (Nrp1p): null, heterozygous diploid, systematic mutation set PMID:24360837
- SPT7 (SAGA histone acetyltransferase complex subunit SPT7): null, heterozygous diploid, systematic mutation set PMID:24360837
- GCS1 (GTPase-activating protein GCS1): null, heterozygous diploid, systematic mutation set PMID:24360837; null, homozygous diploid, systematic mutation set PMID:24360837
- SPT20 (Spt20p): null, heterozygous diploid, systematic mutation set PMID:24360837
- UPC2 (Upc2p): null, heterozygous diploid, systematic mutation set PMID:24360837
- BRE5 (Bre5p): null, heterozygous diploid, systematic mutation set PMID:24360837
- YDR271C: null, heterozygous diploid, systematic mutation set PMID:24360837
- YOR379C: null, heterozygous diploid, systematic mutation set PMID:24360837
- EXO84 (exocyst subunit EXO84): null, heterozygous diploid, systematic mutation set PMID:24360837
- MIL1 (Mil1p): null, homozygous diploid, systematic mutation set PMID:24360837
- XDJ1 (Xdj1p): null, heterozygous diploid, systematic mutation set PMID:24360837
- PHM8 (bifunctional nucleotidase/lysophosphatidic acid phosphatase): null, heterozygous diploid, systematic mutation set PMID:24360837
- YOR331C: null, heterozygous diploid, systematic mutation set PMID:24360837
- APS1 (Aps1p): null, homozygous diploid, systematic mutation set PMID:24360837
- VMA3 (H(+)-transporting V0 sector ATPase subunit c): null, heterozygous diploid, systematic mutation set PMID:24360837
- YGL024W: null, heterozygous diploid, systematic mutation set PMID:24360837
- PGD1 (Pgd1p): null, heterozygous diploid, systematic mutation set PMID:24360837
- FPK1 (serine/threonine protein kinase FPK1): null, heterozygous diploid, systematic mutation set PMID:24360837
- RBK1 (putative ribokinase): null, heterozygous diploid, systematic mutation set PMID:24360837
- MFA1 (mating pheromone a): null, heterozygous diploid, systematic mutation set PMID:24360837
- YLR171W: null, homozygous diploid, systematic mutation set PMID:24360837
- GYP1 (GTPase-activating protein GYP1): null, heterozygous diploid, systematic mutation set PMID:24360837; null, homozygous diploid, systematic mutation set PMID:24360837
- APL2 (Apl2p): null, heterozygous diploid, systematic mutation set PMID:24360837; null, homozygous diploid, systematic mutation set PMID:24360837
- PDR1 (drug-responsive transcription factor PDR1): null, heterozygous diploid, systematic mutation set PMID:24360837
- GCN4 (amino acid starvation-responsive transcription factor GCN4): null, homozygous diploid, systematic mutation set PMID:24360837
- SSE1 (adenyl-nucleotide exchange factor SSE1): null, heterozygous diploid, systematic mutation set PMID:24360837
- YOR325W: null, heterozygous diploid, systematic mutation set PMID:24360837
- YDR467C: null, heterozygous diploid, systematic mutation set PMID:24360837
- IRS4 (Irs4p): null, heterozygous diploid, systematic mutation set PMID:24360837
- YOR345C: null, heterozygous diploid, systematic mutation set PMID:24360837
- DDE1 (Dde1p): null, homozygous diploid, systematic mutation set PMID:24360837
- SET6 (Set6p): null, heterozygous diploid, systematic mutation set PMID:24360837
- VMA7 (H(+)-transporting V1 sector ATPase subunit F): null, heterozygous diploid, systematic mutation set PMID:24360837
- GCN2 (serine/threonine-protein kinase GCN2): null, homozygous diploid, systematic mutation set PMID:24360837
- SEC8 (exocyst subunit SEC8): null, heterozygous diploid, systematic mutation set PMID:24360837
- YPT31 (Rab family GTPase YPT31): null, heterozygous diploid, systematic mutation set PMID:24360837
- FCP1 (protein serine/threonine phosphatase): null, heterozygous diploid, systematic mutation set PMID:24360837
- SEC4 (Rab family GTPase SEC4): null, heterozygous diploid, systematic mutation set PMID:24360837
- YPR089W (uncharacterized protein): null, heterozygous diploid, systematic mutation set PMID:24360837; null, homozygous diploid, systematic mutation set PMID:24360837

Phenotype: resistance to chemicals: decreased (tubulozole)
Parent terms: is a resistance to chemicals: decreased
